# negative regulation of endothelial cell chemotaxis

Organism: Homo sapiens
Source: Gene Ontology annotations
Aspect: biological process
Evidence codes: IDA direct assay

Any process that stops, prevents or reduces the frequency, rate or extent of endothelial cell chemotaxis.

Genes annotated directly (5):
- MIR424 (microRNA 424): involved in, IDA PMID:21885851
- NOTCH1 (notch receptor 1): involved in, IDA PMID:20616313
- HRG (histidine rich glycoprotein): involved in, IDA PMID:14744774; IDA PMID:16436387; IDA PMID:16489009
- MIR16-1 (microRNA 16-1): involved in, IDA (results in movement of aortic endothelial cell) PMID:21885851
- THBS1 (thrombospondin 1): acts upstream of or within, IDA PMID:16150726

Complexes and other annotated entities (1):
- microRNA mir-223: involved in, IDA (occurs in endothelial cell of umbilical vein) PMID:24044949

Further genes annotated to more specific terms (2):
- CXCL13 (C-X-C motif chemokine ligand 13)
- MIR149 (microRNA 149)

Identifier: GO:2001027
Parent terms: is a negative regulation of endothelial cell migration; is a negative regulation of chemotaxis; is a regulation of endothelial cell chemotaxis
Regulates: negatively regulates endothelial cell chemotaxis
Child terms with annotated genes: negative regulation of endothelial cell chemotaxis to fibroblast growth factor (4)
